Organism: Methylotuvimicrobium buryatense 5GB1
Source: iModulonDB, dataset modulome
Method: independent component analysis of an RNA expression compendium
Expression variance explained: 0.65%

Member genes:
- EQU24_RS11915: IS66 family transposase [Replication, recombination and repair]

iModulon: SG_9 iModulon
Category: Uncharacterized
